# R3AR

Organism: Caenorhabditis elegans
Source: Alliance of Genome Resources curated wild-type expression

Post-embryonic cell of pedigree V6R.papppaaa, male sensory rays, neuron, striated rootlet.

Genes expressed here (27):
- arl-13 (ADP-ribosylation factor-like protein 13B): (Nematoda Life Stage, in situ reporter) PMID:15314642
- arl-6 (ADP-ribosylation factor-like protein 6): (Nematoda Life Stage, in situ reporter) PMID:15314642
- bbs-1 (BBSome complex member BBS1): (Nematoda Life Stage, in situ reporter) PMID:14520415
- bbs-2 (BBSome complex member bbs-2): (Nematoda Life Stage, in situ reporter) PMID:14520415
- bbs-5 (BBSome complex member bbs-5): (Nematoda Life Stage, in situ reporter) PMID:15137946
- bbs-8 (Tetratricopeptide repeat protein 8): (Nematoda Life Stage, in situ reporter) PMID:14520415
- ceh-13 (Homeobox protein ceh-13): (Nematoda Life Stage, in situ reporter) PMID:12812794
- che-13 (Intraflagellar transport protein che-13): (Nematoda Life Stage, in situ reporter) PMID:12651157
- che-2 (WD_REPEATS_REGION domain-containing protein): (Nematoda Life Stage, in situ reporter) PMID:10518500
- cho-1 (High-affinity choline transporter 1): (Nematoda Life Stage, in situ reporter) PMID:26705699
- dmd-3 (Doublesex- and mab-3-related transcription factor dmd-3): (Nematoda Life Stage, in situ reporter) PMID:18550714
- eat-20 (Abnormal pharyngeal pumping eat-20): (Nematoda Life Stage, immunohistochemistry) PMID:10655217
- gly-2 (Alpha-1,6-mannosylglycoprotein 6-beta-N-acetylglucosaminyltransferase): (Nematoda Life Stage, in situ reporter) PMID:11937505
- ins-2 (putative insulin-like peptide beta-type 2): (Nematoda Life Stage, in situ reporter) PMID:11274053
- ldb-1 (LIM domain-binding protein 1;LIM interaction domain-containing protein): (Nematoda Life Stage, in situ reporter) PMID:10993673
- lov-1 (Location of vulva defective 1): (Nematoda Life Stage, in situ reporter) PMID:10517638
- mab-20 (Semaphorin-2A): (Nematoda Life Stage, in situ reporter) PMID:10648234
- mab-21 (Protein male abnormal 21): (Nematoda Life Stage, in situ reporter) PMID:11500979
- mab-23 (DM domain-containing protein mab-23): (Nematoda Life Stage, in situ reporter) PMID:12231628
- mab-3 (Protein male abnormal 3): (Nematoda Life Stage, in situ reporter) PMID:11003845
- mec-6 (Mechanosensory abnormality protein 6): (Nematoda Life Stage, in situ reporter) PMID:12478294
- osm-12 (BBSome complex member bbs-7): (Nematoda Life Stage, in situ reporter) PMID:14520415
- osm-5 (Intraflagellar transport protein 88 homolog): (Nematoda Life Stage, immunohistochemistry) PMID:11290289; (Nematoda Life Stage, in situ reporter) PMID:11290289
- pkd-2 (Polycystin-2): (Nematoda Life Stage, immunohistochemistry) PMID:11553327; (Nematoda Life Stage, in situ reporter) PMID:18261976; 2 more
- sop-3 (Mediator complex subunit 1;Mediator of RNA polymerase II transcription subunit 1.1): (Nematoda Life Stage, in situ reporter) PMID:11171401
- unc-130 (Forkhead box protein unc-130): (Nematoda Life Stage, in situ reporter) PMID:11018016
- unc-17 (Vesicular acetylcholine transporter unc-17): (Nematoda Life Stage, in situ reporter) PMID:26705699

Identifier: WBbt:0004035
Synonyms: V6R.papppaaa
Parent terms: is a post-embryonic cell; is a R3A; part of ray 3 right
